Organism: Homo sapiens
Source: Enrichr library PFOCR Pathways 2023
Set type: genes read from a pathway figure of a published paper
Resource: https://pfocr.wikipathways.org/

Genes (9):
IRF9 STAT2 JAK1 IFI35 IRF1 PSMB8 PIAS1 BAX JAK2

Gene list: PMC4433221 F5
Study: PMC4433221
